Organism: Homo sapiens
Source: DSigDB
Evidence: PubChem bioassay activity

Targets (1):
- PAX8 (paired box 8)

Compound: Mitozolomide
